microRNA set: EH domain binding (GO:1990175)
Species: Mus musculus
Database: miEAA, GO Annotations indirect mature

microRNAs (9):
- mmu-miR-26a-5p
- mmu-miR-129-5p
- mmu-miR-297a-5p
- mmu-miR-409-3p
- mmu-miR-149-5p
- mmu-let-7b-5p
- mmu-miR-15a-5p
- mmu-miR-5101
- mmu-miR-340-5p
